Organism: Homo sapiens
Source: ChEA3 tissue library, ovary
Content: genes co-expressed with the factor in samples of this tissue

Co-expressed genes (300):
PKMP2, AC111200.2, RP11-333E13.4, RP11-169L17.3, SERF1A, ZBTB8B, SLC2A5, FRMPD1, RASGEF1B, GPR155, LTB4R, DNAJC18, AL645728.1, DNAJA1P4, VENTX, VPS4B, FYB2, PUS10, MRLN, CFAP69, RP11-208P4.1, GABRA1, CD3D, DUSP28, TTC23,
TSGA13, GJD4, CCDC170, RP11-404K5.2, ICE2P1, NFE2, OR13C6P, AC005105.2, RPS15AP6, CTD-2509G16.3, AC020915.2, RP11-736I10.2, PIEZO1P2, STON1-GTF2A1L, SAYSD1, OAZ3, BCLAF1P1, YWHAZP7, RP11-20P5.2, PCP2, CHCHD2P8, MYL12AP1, VN1R78P, SPACA9, CNDP1,
EIF3EP2, C11orf87, IGHV7-56, MARVELD3, CHTF8P1, RP11-438O11.1, RP11-22C11.1, AC109344.1, SLC6A3, AC092638.2, GBX1, DUX4L51, PCBD2, VMAC, SDHCP1, OR2S1P, ITK, CFAP52, UBE2D3P3, ABC13-47656900H15.1, LYPLA1P3, LRRC57, KRT18P5, RP5-828K20.1, RP11-561N12.1,
LILRB5, APOBEC3D, RP11-277I20.3, SLC11A2, RBM22P1, KLLN, THPO, EFCAB9, RP11-457D20.2, CTD-2057J6.2, MISO1, RAC1P6, UTY, AC112198.1, OR10AB1P, ALOX12P1, CNOT7P2, RPS20P21, RP11-206P5.1, AC004980.9, HCG22, ZNF544, NAT8B, NPM1P2, ACE3P,
IGBP1P3, SSTR2, PLEKHD1, ZSCAN12, AC005255.6, ENO1P3, KRT18P57, RP11-635O16.1, DSTNP4, RPL23AP93, IGBP1P5, NOC2LP2, RHOT1P1, PGBD3, CYP4F29P, MAN1C1, RP11-261C10.8, AC009274.6, AL121578.7, TNPO1P3, TMEM78, OR7E125P, RP11-96L14.7, MTCYBP13, SUGT1P2,
MSL3, DEFA10P, AC012454.4, FOXR2, COL6A4P2, CICP13, GVQW1, PALM2AKAP2, AC069063.2, RP11-551L14.4, CTD-2007N20.1, USP37, KDSR, OR7E101P, HSP90B2P, ENO1P2, WHAMMP3, KIR3DX1, RP11-700P18.1, SPATA7, TCAM1P, MRPL48P1, VN1R1, ZNF527, GAPDHP75,
SNRNP35, ZP4, TBX6, NPM1P10, RP5-859M6.1, CTB-167G5.6, SPATA3, MTFMT, CCT6A3P, EIF4A1P8, RP11-574F21.3, OR51G2, MTCO3P12, TERB1, SHKBP1, AF111168.1, NGB, SDCBPP3, KIF4B, AC024560.3, RP11-209M4.1, IDO2, ZNF835, ATP5F1AP3, ZNF676,
RFT1, VIPR2, FOXD2, CPLX3, RP11-357K9.2, SLC14A2, HNRNPA1P68, NIM1K, RP11-844P9.2, ATP9B, FAM3B, CWH43, ZNF285BP, NPAP1P2, CT45A11P, CFL1P2, RPL23AP34, RP11-667M19.9, RPS2P35, NYX, XPNPEP3, FAM9C, MSNP1, RNF138P1, PRAMEF2,
RP11-536C10.1, NLGN4Y, FSAF1, HSH2D, NDUFA5P11, HSD17B7P2, DCLK3, RPL23AP32, POFUT3, RP11-530N7.2, FAM90A27P, FSCB, AC013410.1, SYN3, FBXL2, BRWD1, CCDC116, NWD1, CDC20B, RP11-497H16.5, HINT1P1, GJD2, RP3-486I3.4, KRT18P58, TMEM182,
SLC47A2, MARVELD2, BCO2, HMGB1P27, AP1S3, RP11-611L7.2, USP33, RP4-718P11.1, C4orf36, TRIM5, CT45A2, OR2T29, CUZD1, KCNJ5, DCAF17, SLC24A4, GLRX3P2, PLCD4, MRPS17P1, FAXDC2, MTCO1P25, RP11-153M7.3, CENPIP1, FRRS1L, KRT8P12,
CSTL1, TOB2P1, CFAP97D1, SNRPD1, RP11-44M6.3, RP13-347D8.7, PCDHB1, TRIM7, RP11-252A24.2, KRABD5, CYP2T3P, KRT18P26, HEMK1, CLEC7A, NCR3, MAPK8, RP11-578O24.2, FBXW12, ZNF844, CCDC122, RCC2P7, CLEC4C, PPM1B, GOLGA6L1, LETM2,
GABRA2, PNPLA4, PCNX2, ZNF132, HMGB3P8, WWOX, CFAP299, TMEM253, KHDC1, PPP1R11, ZNF440, GABRP, IL17RD, PRSS50, THAP6, REPS2, ZC3H8, SCN2B, CCDC144A, BRD3OS, TCTN1, SPARCL1, CYP3A5, TPCN1, RALGPS1

Transcription factor: KLF8 (KLF transcription factor 8)
